Organism: Homo sapiens
Source: Human Phenotype Ontology gene annotations

Genes with this phenotype in their diseases (2):
- GeneID:105804841: hypoplastic or aplastic tibia with polydactyly (OMIM:188740, 1/13)
- LMBR1 (limb development membrane protein 1): laurin-Sandrow syndrome (OMIM:135750); Laurin-Sandrow syndrome (ORPHA:2378, frequent)

Phenotype: Fibular duplication
Duplication of the fibula. This may occur as a part of diplopodia (accessory tarsal or metatarsal bone). Diplopodia with double fibula is an extremely rare condition.
Identifier: HP:0010503
Synonyms: Duplicated calf bone
Parent terms: is a Abnormal fibula morphology
